Organism: Homo sapiens
Source: DoRothEA, low-confidence levels D and E
Confidence scale: A (highest, curated) to E (lowest, predicted from motifs or co-expression)

Confidence E, negative mode of regulation (924):
NMNAT1 PHKB PIGV ANGEL2 PLSCR1 HLA-DPA1 RAI1 NT5C1B-RDH14 CSRNP1 SLC6A13 GUCY1B1 PNPLA4 NUMBL INTS8 RARRES2 ST6GAL2 TPM4 WTIP ARHGAP11B HACD3 CNTN3 GABPA POU2AF1 CSNK1E MAPDA
DDB1 MAD2L2 DEFB114 DUSP8 FES SERPINB12 IPO5 BCAR1 OR6N1 ADM RUNX3 RASA3 ATP11B IFT43 CIMAP1B VCAM1 BLTP3B SLC39A13 ASCL3 ITPKC RPRD2 TTPA GPR88 NDEL1 SPAG17
ADAMTS9 C11orf96 CRY1 FRMD6 MCTS1 BRCC3 CNKSR3 ATOSA ACTN1 MTRF1 MLKL HCN1 GCH1 CRB1 RPL41 MYO5C OSM PPP1R12C CLCF1 MAFF IFRD1 PDE4D KDM2A SPATA2L ENTREP1
CREM KMT2A DNAJC16 NOD1 TMEM70 HNRNPH1 MYC PPP1R12A SOCS3 CD7 AXDND1 SCAPER CDR2 IFT70A PELO DNAJC6 PITPNM2 CNN3 CBARP FOSL1 RASSF1 FLOT1 DLAT FAHD1 FOSL2
ESR2 DCTN5 IL4R NNMT CASP2 GDI1 TNFSF9 MESD ALG1 RND3 ABCG1 HOMEZ CRYGD INAFM1 VPS33A DMD PDZD4 EGR3 STX1B NFIL3 ARMCX4 CD200 TNFAIP1 GUK1 ABI3BP
VIM MED24 CPEB1 ARHGEF10L ECHDC1 SLC16A3 TLR10 AKR1C3 CKAP2 SERPINB9 POLR2F EVL SMARCA1 SNAI1 HIVEP2 TRMT11 SRGN MCCC2 CEMIP2 CASP6 INPP1 APOOL CEP170 SH2D2A PIP4P2
EMD TBC1D31 SPMIP6 MTFR2 LTV1 ATPAF1 JUND SMCHD1 PEX11B CDC42EP5 KLRD1 PBRM1 TRIM50 THSD7A AEBP1 PPP3CB KNSTRN HIC1 PCDHA3 RGS20 ZNF214 WDFY3 FHL2 NPAT B3GNT6
GJA10 AGBL2 LVRN GRAMD1C TICAM1 AEN SEMA6B SMIM10L1 PFDN4 ATF3 MARCHF7 PTGS2 PPWD1 TRIM46 PARS2 MAP3K14 ACOX1 CCDC9 SPHK2 IFITM2 LPCAT2 A4GALT GOLPH3L GZMA PIGN
SLC4A7 MEIOC MYEF2 CADPS2 DCUN1D3 SYT9 NFATC1 SLC39A9 FMNL1 MROH1 MINDY3 OR5M10 SOX6 CHSY1 ZNF385B NOP53 ARV1 GOLGA8R CSF3 SH2B2 ABCB5 NBPF15 C1S DMRTA1 HBZ
PLA2G7 C4orf17 GSDMD TIGD2 CXorf66 TNFRSF1B PXN DCDC1 GALNT11 BCL3 PTGIR NT5C1B RBFOX2 OR2C3 LARP6 PML MAS1 ARHGEF28 PCDHA6 TLK1 CREB5 ZNF213 ELL ZNF827 CLDN5
GPR3 IRF1 HMGXB3 IARS2 MLX VANGL1 RCAN1 RHBDF2 SPATA45 PXDC1 TACO1 SSH1 YPEL4 ADAM8 NDUFA12 LPAR4 CUX1 TM4SF1 CSMD3 PLA2G4A FOLH1 DCAF4 GPR34 H4C12 PSME4
NAPG CHIC2 MEMO1 NUP98 ZNF404 PLEKHG2 MAFK FAM131A AASDHPPT IFT70B VCAN OGFR OSBPL1A PPP1R15A VMP1 USP11 KRTAP6-2 ETV6 ZBED3 STX5 ARID5B ST6GALNAC6 KLF2 UNG REEP2
UGCG HFM1 CERS5 TMC4 ABCD3 CDC37 EPB41L3 RHBDL2 NCOA4 EWSR1 OR5L2 SLC39A8 PDGFA PPP1R17 TNFRSF10B OR5A1 ANK3 AKAP3 FMO2 SAMD4A LMBRD2 ACKR1 DECR1 ITGA5 S1PR3
COL19A1 UBE2E1 RELA GRAMD1A GBP2 NCOA7 MCTP1 PTGER4 GSTM2 PRPSAP2 PIM1 ZYX KANK1 ADGRL2 MCRIP1 CDC42EP1 GPRC5A SLC41A1 RAB11FIP4 ZFP64 ACBD5 SDHC SEMA3E PLA2G5 ZFP36
IL6 AMELY NXPE1 OR2A12 SRGAP2 DNAJC28 GSDMB GABRB3 TEAD3 RAB3IL1 ELAC1 CADM1 PKIG EHHADH IFI16 ADI1 HPX GNL1 TNFRSF10D ZRANB1 SLC67A2 SBNO2 TAS2R7 SOS1 PARD3
IER5L RHOC VNN3P STING1 NSMF ABL1 WFS1 ATP8A2 PCMTD1 HDAC7 OGN RIPK2 SLC25A25 FILIP1L MTRNR2L4 MIGA1 SLF1 PRRX2 BCL2L10 ATF4 CORO2B RAP1GAP AGGF1 WEE1 SAP30L
SLC43A3 MED18 DEPP1 ADAM19 ZNF287 CCNH CNTNAP4 CCDC71L CSF1 MRPL35 DYRK4 TMEM62 NXT1 ZNF385D TRABD TAMALIN SLC39A11 UPP1 TRMT44 MTIF2 RPL14 MED12 UCHL5 CEBPD PDE4B
BCAN C7orf33 STC1 PALM2AKAP2 CPT2 VGLL4 RIMS2 LMBR1L TRERF1 TGFB3 RALGDS RLF RAD21L1 IFNA21 SCHIP1 ERF ZBTB3 CSTF1 GFPT2 TMEM254 MSN IL3RA TAFA1 SYNJ2 SPAG4
GDF15 ERCC8 RGS3 AOPEP NECTIN4 RFX2 TGIF1 PCDHGA9 CAPN3 RND1 PLAUR EIF2AK4 DIS3L CDK2 CD1B CERT1 GGT1 TST ZNF394 PDLIM1 ETS2 HLA-E NFKB2 RNLS COL9A2
KDM6B IER3 POSTN SIGLECL1 LTBP3 ZDHHC3 OR8H2 PPP1R18 ACADM CXCL2 GPCPD1 HLA-F ACKR3 DUSP5 LELP1 PTK7 JMJD6 FAIM OR4P4 GNPTAB MLF1 ADAMTS4 AMACR TLE3 ZMYM2
SERPINE1 FHOD3 RTCA KLHL24 ZNF782 MIDN MINAR1 OBSL1 SRF DGKD EPYC IL32 ZBTB17 FLT1 VNN2 ITPRIP PRKCI STMN3 TRIP10 SEMA4C SERTAD1 MUC20 TMCO1 CWC27 GCNT1
ZBTB10 SPOCD1 ANKEF1 TSC22D2 LITAF CPXCR1 SPAM1 PHKG2 BTRC R3HDM4 ZFP3 MARCHF8 LYZL1 CTSK WDR12 PLK3 EPS8 HABP4 RIPOR1 FIS1 MAP3K8 DCLK2 KBTBD7 PRKAG1 DOCK9
CNTN2 TSGA10 TAS2R30 CYSTM1 TGFB1I1 ZBTB21 PLAC8L1 FADS3 SPRY1 SOCS2 ERC1 LTBP4 GYPC KIAA0586 COL10A1 FSTL3 CLASP2 AKR1C1 FGF7 RRH BACE2 C3orf86P OR8B12 BZW2 PNPO
DNPEP ICAM1 CSN1S1 HLX RSPH3 SLC2A3 SOX7 TSPAN33 KCNV2 PTPN4 AKR1C2 ZAN RAB11FIP1 WWTR1 CDIP1 IFNA4 ANKMY2 PCDHA8 PTP4A3 KAZN SLCO1B1 ANKRD10 GOLGA8O RTTN UQCRC2
DYNLT5 TAGLN2 COL28A1 MAGEB6 IL1R2 SHISA5 JAK3 LIF ARL6IP5 API5 SYTL4 CLCN3 TDRD1 AIFM1 SLC30A8 UBR3 CSNK1G2 PCCB UBE2V1 MTHFD1 GADD45B SLC12A1 ABHD18 PEX3 CCN1
MAP4K4 FITM2 CD207 LZTS2 NCOR1 COMMD6 AGPS EFCAB5 TNFAIP3 GPHRA MTCH1 LCP1 METRNL NIF3L1 PHF1 TAP1 POLK SPAG9 GEM MRTFA YIPF5 CDK17 STEAP2 CYP2U1 DORIP1
BTN3A2 POC5 SECTM1 NSDHL TRAF5 CLEC1A THBS1 PDLIM7 NXN IFITM3 DBT PELI1 NECTIN2 PRR32 DHRS9 TRUB1 JUNB CENPW PDLIM4 BBS9 LRP2BP DLGAP4 MTRES1 OR9G9 PDIK1L
CRIP1 STAM SLC6A16 MPZL2 RGS7BP GADD45A UGGT1 MUS81 CEP78 C2CD4B MRS2 SREK1IP1 CIC DAPK3 TM7SF3 TEAD2 DIPK1A ZNF266 SLC22A6 SLC12A4 CCL2 ISG20 PNRC1 ULK4 YBX3
SAT1 TNFRSF12A ITGAM SI OR51L1 GBP4 FANCF CFI SLC11A1 TRIM47 CLEC12A SLFN13 RAB33A CCNL1 HEATR5A IFNA10 C21orf58 SUCLG1 SPINDOC MCUB DLD BTG3 KDM7A VPS36 HDAC9
GPR22 DDX42 MAPKAPK2 ARFGEF1 TMEM59 RNF122 TMEM176A SPHK1 CUX2 TBC1D2B FBXL3 GTPBP1 CHD1 ANKH ETV7 MANEA GET4 AFF1 RLIM NSD1 NEDD9 ANKRD53 TUBGCP4 NNT FUCA2
IFNA16 SLC25A28 SMTN TMEM164 PFKFB3 SERPINI2 METAP1D PHLDB2 BNIP2 FOXP1 CLDN34 PPARD RIN3 DPY30 GPR4 GLE1 CLEC16A KIF21A C4orf36 TREM1 RAP1B CD163L1 LRRC32 HCFC1R1 SLC16A10
PCDHGB5 CD44 NARF NUP37 TMEM184B RGR CPNE3 HSF1 CXCL8 TBC1D30 TRPM3 IL15RA HARBI1 ZBTB8A RAMP1 BTG1 TRUB2 CYP7A1 DUSP12 C1orf141 OXTR HLA-A RDX ANKAR CX3CL1
RHOQ ABL2 CASP10 CENPBD1P CHRDL1 ENO2 CCDC110 C8A LCAT IDH1 ST7 POU6F1 MICAL2 NR1H2 KLHDC10 SLC20A1 IL12A PEX11A CLEC2B DNAJB4 WEE2 CEP350 GRPR ZFYVE16 TCF7L2
LMCD1 ABCA9 RETSAT ABI2 ATXN3 DPRX ARHGEF2 STC2 GLIS2 BATF3 RGS16 DENND5A CMTM3 QNG1 NDUFS1 DPY19L4 MCAM DACT1 OR2J2 DICER1 USP40 DEFB127 ERGIC3 SCN7A APBB1
HGFAC PANK1 PLEKHO1 ASB11 CH25H BCAP29 PLEKHO2 HES4 CALCA PPM1J OSMR POFUT2 TGIF2 NISCH FAM135A HAPLN3 BASP1 TRAF3IP3 CAPN12 RELT HLA-DPB1 BDH1 NPAS3 STX11 BPNT1
RARA PXMP4 ZFP36L2 STK38L CSTF2T SOX17 MMAA RELB UMPS CCDC39 MLEC ITIH5 DLC1 INPP5D CEBPB SAMD4B ZC3H12A DBNDD2 USP36 FAM133B FBXW10 F13B NDUFB7 TCIM PDLIM3
LMBR1 CDKN1A HOATZ ADAT2 ZNF610 POLR3B DNAJB13 ACTG2 CD53 BLTP3A MID1 RGS12 DDAH2 NR4A3 GASK1B GPSM1 LANCL2 TCIRG1 MRM2 CARD19 SSBP4 FAS SPATS1 CLDND1

Transcription factor: ARID5A (AT-rich interaction domain 5A)
